Organism: Homo sapiens
Source: Human Reference Atlas ASCT+B tables
Organ: allen brain
References: Siletti, Kimberly et al. 2022. "Transcriptomic diversity of cell types across the adult human brain." bioRxiv. https://doi.org/10.1101/2022.10.12.511898; https://doi.org/10.1101/2022.10.12.511898

Gene markers (3):
CTC-535M15.2 DRD2 RP11-111G13.1

Cell type: MSN_221, allen brain
Located in: gray matter of forebrain
